GO term: determination of adult lifespan
Species: Macaca mulatta
Database: Gene Ontology annotations
Description: The pathways that regulate the duration of the adult phase of the life-cycle of an animal.
Identifier: GO:0008340
Parent terms: is a multicellular organismal process
Aspect: biological process
Evidence codes: IBA biological aspect of ancestor; IEA electronic annotation

Genes annotated directly (4):
- COQ7 (coenzyme Q7, hydroxylase): involved in, IBA
- TP53 (tumor protein p53): involved in, IEA
- SIRT6 (sirtuin 6): involved in, IEA
- LRRK2 (leucine rich repeat kinase 2): involved in, IEA
